Organism: Schizosaccharomyces pombe
Source: Gene Ontology annotations
Aspect: molecular function
Evidence codes: IBA biological aspect of ancestor; IDA direct assay; IEA electronic annotation

Genes annotated directly (8):
- sua5 (SUA5/yciO/yrdC family protein Sua5): enables, IEA
- hnt3 (aprataxin-like protein): enables, IBA
- prh1 (ATP-dependent RNA helicase Prh1): enables, IBA
- tif11 (translation initiation complex factor eIF1A): enables, IDA PMID:17673174; IEA
- eri1 (double-strand siRNA ribonuclease Eri1): enables, IDA PMID:16797182
- mrpl3 (mitochondrial 54S ribosomal protein mL44): enables, IEA
- dcr1 (dicer): enables, IDA PMID:21847092
- pac1 (double-strand-specific ribonuclease Pac1): enables, IDA PMID:8710510; IEA

Further genes annotated to more specific terms (1):
- sce3 (translation initiation factor)

GO term: double-stranded RNA binding
Binding to double-stranded RNA.
Identifier: GO:0003725
Synonyms: dsRNA binding
Parent terms: is a RNA binding
Child terms with annotated genes: RNA strand-exchange activity (1)
